# Lethal arteriopathy syndrome due to fibulin-4 deficiency ORPHA:314718

Organism: Homo sapiens
Source: Enrichr library Orphanet Augmented 2021
Set type: genes associated with a disease
Resource: http://www.orphadata.org/

Genes (101):
ACTA2, ADAM33, ADAMTS12, ADAMTS2, ADAMTSL1, ADGRA2, ADGRL4, AEBP1, ANGPTL2, ARHGEF17, BGN, C1QTNF5, C1R, CCDC80, CCN2, CCN4, CD248, CDH11, COL16A1, COL1A1, COL1A2, COL3A1, COL4A1, COL4A2, COL5A1,
COL5A2, COL6A1, COL6A2, COL6A3, COL8A2, COPZ2, COX7A1, DCHS1, DCN, DDR2, DKK3, EFEMP2, EMILIN1, FAP, FBLN2, FBN1, FBXL7, FIBIN, FLNC, FN1, FSTL1, GAS6, HSPB2, HSPB6, HSPB7,
HSPG2, IGFBP7, ISLR, LMOD1, LOX, LOXL1, LRP1, LTBP2, LUM, MEDAG, MFAP4, MFGE8, MMP14, MMP2, MRC2, MRGPRF, MXRA5, MXRA8, MYL9, NFATC4, NID1, NID2, NPR2, OLFML3, P3H3,
PAMR1, PCDH18, PCOLCE, PDGFRA, PDGFRB, PDLIM4, PLAC9, PODN, POSTN, PRRX1, RCN3, SCARF2, SLC12A4, SLC39A13, SOD3, SPARC, SSC5D, TAGLN, TEK, TGFB1I1, THBS2, THY1, TNS2, TPM2, VASN,
ZCCHC24
